# ZNF844 (zinc finger protein 844)

Organism: Homo sapiens
Source: ChEA3 tissue library, colon
Content: genes co-expressed with the factor in samples of this tissue

Co-expressed genes (300):
RPS6KA5, ZNF382, ZNF426, TRMT9B, ZNF554, GTF2IRD2, ZNF506, ZNF383, FAM228B, ZNF26, FBXL20, ZNF445, LRCH3, SLC25A16, SLC35E3, RP11-307A17.2, ZNF891, ATXN3, MPV17L, SSTR2, ZNF791, GABPB2, SAG, ZNF483, HNRNPA1P54,
TMEM192, PGBD4, SCAND2P, CCDC122, MTO1, WDPCP, CLN5, ZNF774, NANOG, TMEM116, ZBTB8A, ZNF793, AP4S1, ZNF347, MYLK3, ZBTB8B, KIAA2012, ZSCAN30, KCNB1, FTO, TSPAN10, CA5A, ADAMTSL3, CNKSR3, ZNF431,
EYS, P2RX5-TAX1BP3, ZNF562, ZNF788P, HTN3, SZT2, HTN1, CATSPER2, SHISA9, ASPA, KIAA1328, KYNU, ZNF101, INTU, SEC14L6, KLRD1, ACBD7, PKD1L2, CYSLTR1, CYB5R5, ATP6V0A2, TMEM212, MCF2L2, ZNF713, CRX,
HELB, USP8, WTIP, OPA3, YIPF4, CFAP251, CCDC125, CA5B, TTC7B, RNF115, FRK, ZNF527, ZNF766, LYRM7, FAM241A, FAM221A, CFAP97D1, CCDC144A, CCDC30, PDE4DIP, SCD5, ZNF726, GFOD2, ASB3, NEGR1,
ZNF850, MAGI2, RP11-58E21.1, NPFFR1, EFCAB12, CFLAR, TRIM73, OLA1P3, CACNA1A, ZNF8, CFAP74, KIR3DX1, C2orf92, HYPK, LDHAL6CP, KIF6, NRDE2, CYP4F8, LRIG2, KLF8, ADCY2, CFAP92, ADAM32, ZNF37BP, TCF23,
RP11-169L17.3, DMAC2L, ZFP14, PCDHA4, GALR1, RP5-1000K24.2, DENND2C, RHD, SLC36A2, RILPL1, WDR31, ZDHHC15, ZNF674, PLEKHA5, FRRS1L, OR7D2, METTL21A, NEDD4, SLC1A6, TERB1, MORN3, MIPOL1, DNAL1, ZNF490, TOGARAM2,
MAB21L3, TRAPPC2, ABCA9, ZNF665, AGO3, RPAP2, MDM4, FAM227A, ZNF70, C2orf81, MORC4, AC110926.4, STK33, RNF125, FGF13, TMEM45A, TCTN1, MYCBPAP, YWHAQP5, SLC7A14, ORC4, RP11-74M13.4, UNC80, CRPPA, PDE6A,
MLANA, RP11-624J6.2, DNAH7, CATSPERG, ZNF333, PARP15, DMC1, ZNF493, SLFN12L, ZNF430, NFX1, MGAT4C, WHAMMP3, C4orf36, PLEKHD1, INPP5B, ZNF843, TAF8, NME7, ZNF765, RAD51D, ZNF667, NWD1, ODF2L, TMEM213,
CEACAM22P, CORIN, C15orf40, ADGRD2, RILPL2, ARL10, SFT2D2, NKAP, ICA1L, IRGQ, ZNF670-ZNF695, GPR82, ORAI2, AS3MT, ZKSCAN3, CFAP69, TCAF2, MTRFR, CDKL5, TNFRSF9, CACNG8, CCDC144CP, SLC4A8, LCLAT1, CCL16,
SLC4A5, C5AR2, FAM153CP, ZNF583, ZNF568, FAM221B, TRIM72, PLA2G2C, PCDHGA6, POLN, EFCAB6, LRRC57, RP11-111M22.2, ZNF675, KCNA7, SLC19A4P, CTD-2554C21.2, AACS, XKR4, CYP1A2, C1orf167, RP11-586D19.1, TCEANC2, FBXW10, ZNF557,
AL023806.1, CFAP221, CCDC144BP, ZC3H11D, SPTLC3, CSPG4P12, ZNF500, ASTN2, COL28A1, SLC25A45, ATP9B, AP002962.1, KIN, HEMK1, SRGAP1, SPATA6L, ST8SIA5, RP11-455G16.1, RPP14, ARHGAP28, PPIAL4G, SMAD2, HERC4, KCNE4, SLC27A5,
ZNF549, ZNF470, C12orf76, CTC-539A10.7, CNR2, FOXL2NB, CYP46A1, SV2B, AC009060.1, ASB18, USP33, C8orf34, KCNG4, AC008132.13, ABRAXAS1, RP11-77H9.1, CPAMD8, NOS1, CFAP107, SLC26A8, DRAXIN, PTGR2, RIPPLY3, NUGGC, IDO2
